LYN (Homo sapiens): relations recorded in MSigDB transcription factor motif sets

LYN has its expression controlled by CDC5L; ELF2; ETS1; ETS2; ETV7; MEF2A; MYB; POU2F1; SPI1; TFCP2.